# ARRB2

Organism: Homo sapiens
Source: miEAA, NPInter mature

microRNAs (7):
hsa-miR-135b-5p hsa-miR-149-3p hsa-miR-196b-3p hsa-miR-29a-5p hsa-miR-29b-2-5p hsa-miR-431-5p hsa-miR-615-3p
